Sarcoma
Homo sapiens, miEAA, MNDR precursor

microRNAs (550):
hsa-mir-3130-2, hsa-mir-1184-1, hsa-mir-346, hsa-mir-526a-2, hsa-mir-518c, hsa-mir-1245b, hsa-mir-1275, hsa-mir-1972-1, hsa-mir-638, hsa-mir-181a-2, hsa-mir-1-1, hsa-mir-101-2, hsa-mir-3148, hsa-mir-2355, hsa-let-7g, hsa-mir-598, hsa-mir-20b, hsa-mir-622, hsa-mir-296, hsa-mir-539, hsa-mir-3196, hsa-mir-378i, hsa-mir-384, hsa-mir-138-1, hsa-mir-10b,
hsa-mir-520c, hsa-mir-592, hsa-mir-1302-3, hsa-mir-302f, hsa-mir-132, hsa-mir-599, hsa-mir-633, hsa-mir-302b, hsa-mir-147a, hsa-mir-548c, hsa-mir-1271, hsa-mir-323b, hsa-mir-92a-2, hsa-mir-331, hsa-mir-454, hsa-mir-522, hsa-mir-615, hsa-mir-181d, hsa-mir-608, hsa-mir-513a-1, hsa-mir-154, hsa-mir-19b-2, hsa-mir-30d, hsa-mir-326, hsa-mir-129-1,
hsa-mir-210, hsa-mir-96, hsa-mir-1323, hsa-mir-34c, hsa-mir-640, hsa-mir-433, hsa-mir-550b-1, hsa-mir-569, hsa-mir-495, hsa-mir-216a, hsa-mir-1302-1, hsa-mir-544b, hsa-mir-204, hsa-mir-9-2, hsa-mir-199b, hsa-mir-449a, hsa-mir-218-1, hsa-mir-1233-2, hsa-mir-483, hsa-mir-18b, hsa-mir-1231, hsa-mir-429, hsa-mir-583, hsa-mir-135a-2, hsa-mir-378h,
hsa-let-7a-1, hsa-mir-328, hsa-mir-663a, hsa-mir-487a, hsa-mir-1302-2, hsa-mir-551a, hsa-mir-647, hsa-mir-206, hsa-let-7d, hsa-mir-637, hsa-mir-663b, hsa-mir-320c-1, hsa-mir-425, hsa-mir-181a-1, hsa-mir-548a-3, hsa-mir-510, hsa-mir-514a-1, hsa-mir-1227, hsa-mir-300, hsa-mir-125b-1, hsa-mir-18a, hsa-mir-383, hsa-mir-612, hsa-mir-148a, hsa-mir-9-3,
hsa-mir-629, hsa-mir-200a, hsa-mir-31, hsa-mir-591, hsa-mir-552, hsa-mir-944, hsa-mir-511, hsa-mir-550a-1, hsa-mir-329-1, hsa-mir-1-2, hsa-mir-378d-2, hsa-mir-1179, hsa-mir-3151, hsa-mir-221, hsa-mir-873, hsa-mir-7-3, hsa-mir-190a, hsa-mir-30b, hsa-mir-567, hsa-mir-617, hsa-mir-941-1, hsa-mir-208a, hsa-mir-423, hsa-mir-513b, hsa-mir-1305,
hsa-mir-194-2, hsa-mir-520b, hsa-mir-1299, hsa-mir-3940, hsa-mir-3130-1, hsa-mir-632, hsa-mir-215, hsa-mir-155, hsa-mir-550a-3, hsa-mir-525, hsa-mir-106a, hsa-mir-199a-2, hsa-mir-760, hsa-mir-1183, hsa-mir-1302-7, hsa-mir-29c, hsa-mir-484, hsa-mir-223, hsa-mir-451a, hsa-mir-605, hsa-mir-503, hsa-mir-15a, hsa-mir-197, hsa-mir-26a-2, hsa-mir-146b,
hsa-mir-27a, hsa-mir-521-2, hsa-mir-1229, hsa-mir-335, hsa-mir-520e, hsa-mir-451b, hsa-mir-138-2, hsa-mir-376a-2, hsa-mir-122, hsa-mir-198, hsa-mir-373, hsa-mir-342, hsa-mir-1322, hsa-mir-630, hsa-mir-548a-2, hsa-mir-194-1, hsa-mir-378f, hsa-mir-545, hsa-mir-548d-2, hsa-mir-4257, hsa-mir-1469, hsa-mir-149, hsa-mir-507, hsa-mir-519e, hsa-mir-361,
hsa-mir-497, hsa-mir-1302-5, hsa-mir-181b-2, hsa-mir-379, hsa-mir-584, hsa-mir-377, hsa-mir-125a, hsa-mir-758, hsa-mir-375, hsa-mir-431, hsa-mir-146a, hsa-mir-92b, hsa-mir-1266, hsa-mir-365a, hsa-mir-520d, hsa-mir-1273c, hsa-mir-302d, hsa-mir-500b, hsa-mir-513c, hsa-mir-544a, hsa-mir-3163, hsa-mir-527, hsa-mir-142, hsa-mir-675, hsa-mir-320b-1,
hsa-mir-3179-1, hsa-mir-370, hsa-mir-372, hsa-mir-26a-1, hsa-mir-181b-1, hsa-mir-450a-2, hsa-mir-1915, hsa-mir-92a-1, hsa-mir-127, hsa-mir-646, hsa-mir-190b, hsa-mir-487b, hsa-mir-516a-1, hsa-mir-30c-1, hsa-mir-208b, hsa-mir-143, hsa-mir-494, hsa-mir-30c-2, hsa-mir-619, hsa-mir-517a, hsa-mir-181c, hsa-mir-103a-2, hsa-mir-885, hsa-mir-636, hsa-let-7a-3,
hsa-mir-185, hsa-mir-500a, hsa-mir-516b-1, hsa-mir-518f, hsa-mir-100, hsa-mir-519a-2, hsa-mir-518a-1, hsa-mir-571, hsa-mir-548a-1, hsa-mir-153-2, hsa-mir-521-1, hsa-mir-320d-1, hsa-mir-621, hsa-mir-199a-1, hsa-mir-320b-2, hsa-mir-411, hsa-mir-449c, hsa-mir-648, hsa-mir-519d, hsa-mir-509-3, hsa-mir-601, hsa-mir-224, hsa-mir-29a, hsa-mir-611, hsa-mir-1202,
hsa-mir-493, hsa-mir-135a-1, hsa-mir-650, hsa-mir-505, hsa-mir-301b, hsa-mir-17, hsa-mir-365b, hsa-mir-514a-3, hsa-mir-376a-1, hsa-mir-196a-1, hsa-mir-1246, hsa-mir-655, hsa-mir-371a, hsa-mir-1302-6, hsa-mir-33b, hsa-mir-200c, hsa-mir-922, hsa-mir-376b, hsa-mir-124-2, hsa-mir-3186, hsa-mir-614, hsa-mir-1301, hsa-mir-1909, hsa-mir-520a, hsa-mir-1207,
hsa-mir-151a, hsa-mir-557, hsa-mir-99a, hsa-mir-518a-2, hsa-mir-490, hsa-mir-450a-1, hsa-mir-1249, hsa-mir-192, hsa-mir-516b-2, hsa-mir-564, hsa-mir-589, hsa-mir-935, hsa-mir-378d-1, hsa-mir-1285-2, hsa-mir-542, hsa-mir-217, hsa-mir-668, hsa-mir-518e, hsa-mir-489, hsa-mir-25, hsa-mir-509-1, hsa-mir-652, hsa-mir-590, hsa-mir-526a-1, hsa-mir-9-1,
hsa-mir-30e, hsa-mir-708, hsa-mir-23b, hsa-mir-512-2, hsa-mir-153-1, hsa-mir-222, hsa-mir-152, hsa-mir-320e, hsa-mir-635, hsa-mir-32, hsa-mir-506, hsa-mir-1827, hsa-mir-33a, hsa-mir-345, hsa-mir-325, hsa-mir-382, hsa-mir-381, hsa-mir-320a, hsa-mir-610, hsa-mir-376c, hsa-mir-30a, hsa-mir-450b, hsa-mir-320c-2, hsa-mir-99b, hsa-mir-211,
hsa-mir-106b, hsa-mir-550a-2, hsa-mir-642b, hsa-mir-10a, hsa-mir-572, hsa-mir-515-2, hsa-mir-1256, hsa-mir-202, hsa-mir-1302-4, hsa-mir-16-1, hsa-mir-448, hsa-mir-1293, hsa-mir-548b, hsa-mir-3179-3, hsa-mir-145, hsa-mir-130b, hsa-mir-103b-1, hsa-mir-95, hsa-mir-548d-1, hsa-mir-1297, hsa-mir-624, hsa-mir-26b, hsa-mir-329-2, hsa-mir-2861, hsa-mir-16-2,
hsa-mir-570, hsa-mir-520g, hsa-mir-532, hsa-mir-593, hsa-mir-660, hsa-mir-455, hsa-mir-520h, hsa-mir-105-2, hsa-mir-1287, hsa-mir-182, hsa-mir-183, hsa-mir-4306, hsa-mir-1245a, hsa-mir-524, hsa-mir-664a, hsa-mir-501, hsa-mir-218-2, hsa-mir-338, hsa-mir-1260a, hsa-mir-642a, hsa-mir-1471, hsa-mir-449b, hsa-mir-378c, hsa-mir-941-4, hsa-mir-711,
hsa-mir-301a, hsa-mir-519c, hsa-mir-498, hsa-mir-515-1, hsa-mir-130a, hsa-mir-1181, hsa-mir-659, hsa-mir-302e, hsa-mir-1233-1, hsa-mir-561, hsa-mir-512-1, hsa-mir-133a-1, hsa-mir-602, hsa-mir-486-1, hsa-mir-577, hsa-mir-432, hsa-mir-22, hsa-mir-518b, hsa-mir-1234, hsa-mir-603, hsa-mir-628, hsa-mir-1290, hsa-mir-200b, hsa-mir-124-1, hsa-mir-337,
hsa-mir-363, hsa-mir-24-1, hsa-mir-1228, hsa-mir-128-2, hsa-mir-29b-1, hsa-mir-662, hsa-mir-129-2, hsa-mir-492, hsa-mir-519b, hsa-let-7f-2, hsa-mir-378e, hsa-mir-29b-2, hsa-mir-1247, hsa-mir-19b-1, hsa-mir-144, hsa-mir-654, hsa-mir-34a, hsa-mir-520f, hsa-mir-517c, hsa-mir-409, hsa-mir-103a-1, hsa-mir-491, hsa-mir-107, hsa-mir-421, hsa-mir-101-1,
hsa-mir-499b, hsa-mir-600, hsa-mir-3179-2, hsa-mir-769, hsa-mir-502, hsa-mir-141, hsa-mir-148b, hsa-mir-7-2, hsa-mir-1224, hsa-mir-324, hsa-mir-21, hsa-mir-212, hsa-mir-514a-2, hsa-mir-340, hsa-mir-1258, hsa-mir-374a, hsa-mir-299, hsa-mir-139, hsa-mir-718, hsa-mir-1236, hsa-mir-374b, hsa-mir-938, hsa-mir-28, hsa-mir-196b, hsa-mir-766,
hsa-mir-184, hsa-mir-661, hsa-mir-135b, hsa-mir-147b, hsa-mir-504, hsa-mir-216b, hsa-mir-320d-2, hsa-mir-499a, hsa-mir-15b, hsa-mir-1180, hsa-mir-27b, hsa-mir-7-1, hsa-mir-516a-2, hsa-mir-526b, hsa-mir-488, hsa-mir-1286, hsa-mir-140, hsa-let-7c, hsa-mir-339, hsa-let-7i, hsa-mir-595, hsa-mir-627, hsa-mir-596, hsa-mir-657, hsa-mir-20a,
hsa-mir-658, hsa-mir-369, hsa-mir-302c, hsa-mir-105-1, hsa-mir-452, hsa-mir-193b, hsa-let-7f-1, hsa-mir-24-2, hsa-mir-378g, hsa-mir-625, hsa-mir-485, hsa-let-7a-2, hsa-mir-1303, hsa-mir-508, hsa-mir-1302-8, hsa-mir-186, hsa-mir-297, hsa-mir-641, hsa-mir-367, hsa-mir-616, hsa-mir-191, hsa-mir-513a-2, hsa-mir-203a, hsa-mir-874, hsa-mir-124-3,
hsa-mir-575, hsa-mir-136, hsa-mir-98, hsa-mir-410, hsa-mir-767, hsa-mir-1296, hsa-mir-93, hsa-mir-378a, hsa-mir-126, hsa-let-7e, hsa-let-7b, hsa-mir-134, hsa-mir-125b-2, hsa-mir-523, hsa-mir-509-2, hsa-mir-188, hsa-mir-765, hsa-mir-744, hsa-mir-671, hsa-mir-150, hsa-mir-19a, hsa-mir-933, hsa-mir-302a, hsa-mir-214, hsa-mir-151b,
hsa-mir-942, hsa-mir-34b, hsa-mir-128-1, hsa-mir-187, hsa-mir-193a, hsa-mir-196a-2, hsa-mir-582, hsa-mir-23a, hsa-mir-133a-2, hsa-mir-298, hsa-mir-1285-1, hsa-mir-195, hsa-mir-2110, hsa-mir-574, hsa-mir-424, hsa-mir-519a-1, hsa-mir-550b-2, hsa-mir-378b, hsa-mir-205, hsa-mir-330, hsa-mir-422a, hsa-mir-362, hsa-mir-323a, hsa-mir-103b-2, hsa-mir-941-3
